# metallopeptidase activity

Organism: Arabidopsis thaliana
Source: Gene Ontology annotations
Aspect: molecular function
Evidence codes: IBA biological aspect of ancestor; IDA direct assay; IEA electronic annotation; ISS sequence or structural similarity

Catalysis of the hydrolysis of peptide bonds by a mechanism in which water acts as a nucleophile, one or two metal ions hold the water molecule in place, and charged amino acid side chains are ligands for the metal ions.

Genes annotated directly (3):
- MMP (matrix metalloproteinase): enables, IDA PMID:28832648; IEA
- VAR2 (FtsH extracellular protease family): enables, ISS PMID:11134419
- AT1G55915 (zinc ion binding protein): enables, IBA

Genes annotated directly: enables, IEA (11):
- AT5G13520 (peptidase M1 family protein)
- AT5G51540 (Zincin-like metalloproteases family protein)
- AT2G45040 (Matrixin family protein)
- AT4G16640 (Matrixin family protein)
- AT1G63770 (Peptidase M1 family protein)
- AT1G24140 (Matrixin family protein)
- AT5G10540 (Zincin-like metalloproteases family protein)
- AT1G59970 (Matrixin family protein)
- TAF2 (TBP-associated factor 2)
- APM1 (aminopeptidase M1)
- AT1G67690 (Zincin-like metalloproteases family protein)

Further genes annotated to more specific terms (75):
AT3G03420, FTSH6, AT2G25870, LAP2, APP1, AT5G20660, LAP1, CSN5B, emb2458, ATSTE24, ARASP, AT1G56180, FtsHi1, AT1G51980, COP9, FTSH8, MAP1A, AT5G19740, AT1G06900, AT1G54680, SOL1, MAP2A, AT3G02450, AT5G56730, CSN5A,
EMB3144, ftsh9, AMSH3, AT3G27110, MAP1C, AT5G38747, FTSH1, AMP1, AT5G23540, EGY1, ftsh3, PREP2, BRCC36B, MPPBETA, EGY3, AT4G30910, AT4G29490, PREP1, AT1G67420, TIF3H1, AT2G41790, MAP1D, AT5G04710, AT5G65620, MAP2B,
AMSH1, AT1G09300, EIF2, AT3G57470, MAP1B, AT1G05140, AT5G42620, FTSH12, AT3G05350, AT5G27290, FACE2, AT5G51740, EMB2083, EGY2, FTSH11, ftsh7, VAR1, ftsh10, AT4G17830, MPPalpha, AT2G21960, AMSH2, AT4G20310, ftsh4, AT5G60160

Identifier: GO:0008237
Parent terms: is a peptidase activity
Child terms with annotated genes: metalloendopeptidase activity (54); metalloexopeptidase activity (22); metal-dependent deubiquitinase activity (9)
